sphingosine kinase activity
Drosophila melanogaster, Gene Ontology annotations

Catalysis of the reaction: a sphingoid base + ATP = a sphingoid 1-phosphate + ADP + H+.

Identifier: GO:0008481
Parent terms: is a lipid kinase activity; is a phosphotransferase activity, alcohol group as acceptor
Aspect: molecular function
Evidence codes: IBA biological aspect of ancestor; IDA direct assay; IEA electronic annotation

Genes annotated directly (2):
- Sk2 (Sphingosine kinase 2): enables, IDA PMID:14722126; IEA; IBA
- Sk1 (Sphingosine kinase 1): enables, IDA PMID:14722126; IEA; IBA
